# protein-phosphatidylethanolamide deconjugating activity

Organism: Caenorhabditis elegans
Source: Gene Ontology annotations
Aspect: molecular function
Evidence codes: IBA biological aspect of ancestor; IEA electronic annotation

Catalysis of the reaction: [protein]-C-terminal L-amino acid-glycyl-phosphatidylethanolamide + H2O = [protein]-C-terminal L-amino acid-glycine + a 1,2-diacyl-sn-glycero-3-phosphoethanolamine. An example of this reaction is the removal of ATG8 from membranes to which it is covalently linked to a phosphatidylethanolamid via its terminal glycine residue.

Genes annotated directly (2):
- atg-4.1 (Cysteine protease atg-4.1): enables, IEA; IBA
- atg-4.2 (Cysteine protease atg-4.2): enables, IEA; IBA

Identifier: GO:0019786
Synonyms: Atg8-specific protease activity
Parent terms: is a hydrolase activity; is a catalytic activity, acting on a protein
